ISL2 (ISL LIM homeobox 2)
Homo sapiens, TFLink, small- and large-scale evidence

Targets (2):
CARS2, FOXP2
